C5orf22
Homo sapiens, miEAA, NPInter precursor

microRNAs (3):
hsa-mir-216b hsa-mir-320a hsa-mir-421
